Phenotype: Reduced lymphocyte surface expression of CD43
Species: Homo sapiens
Database: Human Phenotype Ontology gene annotations
Description: A reduction in the expression of CD43 on the cell surface of lymphocytes.
Identifier: HP:0001983
Synonyms: Cd43 defectively expressed on surface of blood cells; Reduced lymphocyte surface expression of sialophorin
Parent terms: is a Abnormal lymphocyte surface marker expression

Genes with this phenotype in their diseases (1):
- WAS (WASP actin nucleation promoting factor): Wiskott-Aldrich syndrome (OMIM:301000)
